Organism: Xenopus tropicalis
Source: Gene Ontology annotations
Aspect: molecular function
Evidence codes: IBA biological aspect of ancestor; IEA electronic annotation; ISS sequence or structural similarity

Genes annotated directly (2):
- cdk8: enables, IEA; ISS
- csnk1d: enables, IEA; ISS

Genes annotated directly: enables, IEA (775):
aak1, aatk, abl1, abl2, acvr1, acvr1b, acvr1c, acvr2a, acvr2b, acvrl1, adck1, akt1, akt1l, akt2, alk, amhr2, ankk1, araf, atr, aurka, aurkb, axl, bckdk, blk, bmp2k,
bmpr1a, bmpr1b, bmpr2, braf, brsk1, brsk2, bsk146, btk, camk1, camk1d, camk1g, camk2a, camk2b, camk2d, camk2g, camk4, camkk2, camkv, camkvl, cask, cdc42bpa, cdc42bpb, cdc42bpg, cdc7, cdk1,
cdk10, cdk11b, cdk12, cdk13, cdk14, cdk15, cdk16, cdk17, cdk18, cdk19, cdk2, cdk4, cdk5, cdk6, cdk7, cdk9, cdkl1, cdkl2, cdkl4, chek1, chek2, chuk, cilk1, cit, clk1,
clk2, clk3, csf1r, csk, csnk1a1, csnk1e, csnk1g1, csnk1g2, csnk1g3, csnk2a1, csnk2a2, dapk1, dapk2, dapk3, dclk1, dclk2, dclk3, ddr1, ddr2, ddr2l, dmpk, dstyk, dyrk1a, dyrk1a.2, dyrk2,
dyrk3, egfr, eif2ak1, eif2ak2, eif2ak3, eif2ak4, epha10.2, epha2, epha3, epha4, epha5, epha6, epha7, epha8, ephb1, ephb3, ephb4, ephb6, erbb2, erbb3, erbb4, ern1, ern2, fer, fes,
fgfr1, fgfr2, fgfr3, fgfr4, fgr, flt3, flt4, frk, fyn, gak, grk1, grk3, grk6, grk7, gsk3a, gsk3b, gucy2c, gucy2d, gucy2dl, gucy2f, gucy2g, haspin, hck, hipk1, hipk2,
hipk3, hunk, igf1r, ikbkb, ikbke, ilk, insr, insrr, itk, jak1, jak2, jak3, kalrn, kdr, kdrl, kinx, kit, lats1, lats2, lck, limk1, limk2, LOC100485259, LOC100485686, LOC100485712,
LOC100485739, LOC100485970, LOC100486831, LOC100487273, LOC100487973, LOC100488597, LOC100488761, LOC100490294, LOC100490567, LOC100490663, LOC100491133, LOC100491469, LOC100492960, LOC100493453, LOC100493584, LOC100493728, LOC100493985, LOC100494592, LOC100494858, LOC100494929, LOC100495168, LOC100495736, LOC100495971, LOC100496118, LOC100496269,
LOC100496389, LOC100497344, LOC100497432, LOC100497621, LOC100498055, LOC100498287, LOC101730221, LOC101730247, LOC101730287, LOC101730406, LOC101730416, LOC101730448, LOC101730464, LOC101730476, LOC101730649, LOC101730772, LOC101730833, LOC101730936, LOC101731023, LOC101731094, LOC101731207, LOC101731335, LOC101731388, LOC101731396, LOC101731405,
LOC101731435, LOC101731454, LOC101731494, LOC101731553, LOC101731667, LOC101731784, LOC101731824, LOC101731840, LOC101731974, LOC101732101, LOC101732123, LOC101732166, LOC101732209, LOC101732252, LOC101732266, LOC101732325, LOC101732328, LOC101732362, LOC101732451, LOC101732477, LOC101732489, LOC101732692, LOC101732794, LOC101732819, LOC101732896,
LOC101732914, LOC101732945, LOC101732991, LOC101733045, LOC101733213, LOC101733271, LOC101733298, LOC101733330, LOC101733468, LOC101733517, LOC101733758, LOC101733770, LOC101733778, LOC101733833, LOC101733853, LOC101733987, LOC101734050, LOC101734217, LOC101734323, LOC101734328, LOC101734329, LOC101734398, LOC101734648, LOC101734765, LOC101734833,
LOC101734839, LOC101734907, LOC101734962, LOC101735006, LOC101735014, LOC101735020, LOC101735024, LOC101735045, LOC101735148, LOC101735220, LOC101735228, LOC105945165, LOC105945216, LOC105945763, LOC105945837, LOC105945950, LOC105946627, LOC105946630, LOC105946713, LOC105946896, LOC105947043, LOC105947352, LOC105947584, LOC105947819, LOC105947923,
LOC105948124, LOC105948370, LOC105948372, LOC108645249, LOC108645269, LOC108645342, LOC108645367, LOC108645372, LOC108645379, LOC108645398, LOC108645541, LOC108645634, LOC108645636, LOC108645640, LOC108645754, LOC108645756, LOC108646241, LOC108647346, LOC108647353, LOC108647598, LOC108648112, LOC108648262, LOC108648321, LOC108648813, LOC108648814,
LOC108648893, LOC116406451, LOC116406499, LOC116406538, LOC116406540, LOC116406541, LOC116406648, LOC116406651, LOC116406699, LOC116406782, LOC116406784, LOC116406786, LOC116406873, LOC116406874, LOC116406942, LOC116406960, LOC116406964, LOC116406965, LOC116406966, LOC116406967, LOC116406968, LOC116406969, LOC116406970, LOC116406971, LOC116406972,
LOC116406975, LOC116406980, LOC116407054, LOC116407080, LOC116407505, LOC116407506, LOC116407512, LOC116407520, LOC116407608, LOC116407669, LOC116407698, LOC116407745, LOC116407766, LOC116407783, LOC116407784, LOC116407785, LOC116407815, LOC116407819, LOC116407820, LOC116407822, LOC116407823, LOC116407824, LOC116407826, LOC116407828, LOC116407841,
LOC116407842, LOC116407843, LOC116407930, LOC116407962, LOC116407989, LOC116407991, LOC116407992, LOC116407994, LOC116408021, LOC116408032, LOC116408051, LOC116408057, LOC116408059, LOC116408223, LOC116408267, LOC116408269, LOC116408301, LOC116408306, LOC116408308, LOC116408342, LOC116408346, LOC116408347, LOC116408357, LOC116408426, LOC116408447,
LOC116408587, LOC116408588, LOC116408592, LOC116408593, LOC116408600, LOC116408602, LOC116408603, LOC116408777, LOC116408877, LOC116408903, LOC116409461, LOC116409467, LOC116409475, LOC116409683, LOC116409704, LOC116410308, LOC116410321, LOC116410324, LOC116410326, LOC116410328, LOC116410387, LOC116410493, LOC116410535, LOC116410549, LOC116410877,
LOC116410878, LOC116410899, LOC116410902, LOC116410913, LOC116410945, LOC116410958, LOC116410974, LOC116410975, LOC116410987, LOC116410990, LOC116410991, LOC116410992, LOC116410994, LOC116410995, LOC116411057, LOC116411063, LOC116411095, LOC116411471, LOC116411572, LOC116411592, LOC116411623, LOC116411656, LOC116411657, LOC116411660, LOC116411710,
LOC116411737, LOC116411774, LOC116411776, LOC116411778, LOC116411985, LOC116411986, LOC116411987, LOC116411988, LOC116411996, LOC116412009, LOC116412033, LOC116412044, LOC116412054, LOC116412098, LOC116412185, LOC116412225, LOC116412228, LOC116412229, LOC116412239, LOC116412251, LOC116412310, LOC116412317, LOC116412350, LOC116412351, LOC116412353,
LOC116412366, LOC116412384, LOC116412410, LOC116412420, LOC116412446, LOC116412454, LOC116412457, LOC116412465, lrrk1, ltk, lyn, mak, map2k1, map2k4, map2k5, map2k6, map3k1, map3k10, map3k12, map3k13, map3k14, map3k15, map3k22, map3k4, map3k5,
map3k7, map3k8, map3k9, map4k1, map4k3, map4k4, map4k5, mapk1, mapk10, mapk11, mapk12, mapk12 (provisional), mapk13, mapk14, mapk15, mapk4, mapk6, mapk7, mapk8, mapkapk2, mapkapk3, mapkapk5, mark1, mark2, mark3,
mark4, mast1, mast2, mast3, mast4, mastl, matk, melk, mertk, met, mink1, mknk1, mknk2, mlkl, mok, mos, musk, mylk3, mylk4, myo3a, nek10, nek2, nek3, nek4, nek6,
nek7, nek8, nek9, nim1k, nlk, nlk.2, npr1, npr2, nrbp1, nrbp2, nrk, ntrk1, ntrk2, ntrk3, nuak1, nuak2, obscn, oxsr1, pak1, pak2, pak2l, pak3, pak4, pak6, pan3,
pask, pbk, pdgfra, pdgfrb, pdik1l, pdk1, pdk3, pdk4, pdpk1, phkg1, phkg2, pik3r4, pim1, pim3, pkdcc, pkdcc.2, pkn1, pkn1l, pkn1l.2, pkn2, pkn2l, pkn2l.2, pkn2l.3, pkn2l.4, pkn2l.5,
pkn2l.6, pkn2l.7, pkn2l.8, pkn3, pkr2, pkr3, plk1, plk2, plk3, plk4, plk5, pnck, pomk, prkaa1, prkaa2, prkaca, prkacb, prkca, prkcb, prkcd, prkcdl, prkcdl.1, prkcdl.2, prkcdl.3, prkcdl.4,
prkcdl.5, prkcdl.6, prkce, prkcg, prkch, prkci, prkcq, prkcql, prkcql.10, prkcql.11, prkcql.2, prkcql.3, prkcql.4, prkcql.5, prkcql.6, prkcql.7, prkcql.8, prkcql.9, prkcz, prkd1, prkd3, prkg1, prkg2, prkx, prp4k,
pskh1, pskh2, ptk2, ptk2b, ptk6, ptk7, pxk, raf1, ret, ripk1, ripk2, ripk3, ripk3l, ripk3l.2, ripk4, rock1, rock2, ror1, ror2, ros1, rps6ka1, rps6ka2, rps6ka3, rps6ka4, rps6ka4l,
rps6ka5, rps6ka6, rps6kb1, rps6kc1, rps6kl1, ryk, sbk1, sbk1l, sbk1l2, sbk2, sbk3, scyl1, scyl2, scyl3, sgk1, sgk2, sgk3, sik1, sik2, sik3, slk, snrk, src, srms.2, srpk1,
srpk2, srpk3, stk10, stk11, stk16, stk17a, stk24, stk25, stk26, stk3, stk31, stk32a, stk32b, stk32c, stk33, stk35, stk36, stk38, stk38l, stk39, stk4, stk40, stkld1, strada, stradb,
styk1, syk, taok1, taok2, taok3, tbck, tbk1, tec, tek, tesk1, tesk2, tex14, tgfbr1, tgfbr2, tgfbr2l, tie1, tlk1, tlk2, tnik, tnik.2, tnk2, tnk2l, tp53rk, trib1, trib2,
trio, ttbk1, ttbk2, ttk, ttn, tyk2, tyro3, ulk1, ulk2, ulk3, ulk4, vrk1, vrk2, vrk3, wee1, wee2, wnk1, wnk2, wnk3, wnk4, XB5772073, XB991286, xkr7, yes1, zap70

Genes annotated directly: enables, IEA; IBA (37):
- bub1
- bub1b
- cdkl5
- grk4
- grk5
- irak1
- irak2
- irak4
- ksr1
- ksr2
- lmtk2
- lmtk3
- LOC100486125
- LOC100486333
- lrrk2
- map2k7
- map3k19
- map3k2
- map3k20
- map3k3
- mylk
- mylkl
- nek1
- nek11
- nek2l
- nek5
- peak1
- pkmyt1
- prag1 (PEAK1 related, kinase-activating pseudokinase 1)
- riok2
- rskr
- speg
- stk35l
- tnni3k
- trpm6 (transient receptor potential cation channel, subfamily M, member 6)
- trpm7 (transient receptor potential cation channel subfamily M member 7)
- XB5892783 (provisional ortholog of transient receptor potential cation channel subfamily M member 7)

Genes annotated directly: enables, IBA (4):
- LOC105948415 (muscle M-line assembly protein unc-89)
- mypn (myopalladin)
- LOC100497855
- palld (palladin, cytoskeletal associated protein)

Further genes annotated to more specific terms (84):
abr, alpk1, alpk2, alpk3, atm, baz1b, bcr, calm1, camkk1, chn2, crnkl1, dcaf1, eef2k, epha10, ephb2, fam20c, fgfrl1, fjx1, flt1, homer2, htatip2, LOC100144966, LOC100485792, LOC100488704, LOC100488890,
LOC100489050, LOC100493742, LOC100497374, LOC100497498, LOC101734218, LOC101734382, LOC105948302, LOC105948304, LOC105948306, LOC108645673, LOC108645842, LOC108648246, LOC116406583, LOC116406755, LOC116406835, LOC116406875, LOC116406961, LOC116407499, LOC116408446, LOC116408458, LOC116408769, LOC116408779, LOC116410327, LOC116410375, LOC116410376,
LOC116410377, LOC116410464, LOC116410522, LOC116410523, LOC116410537, LOC116410894, LOC116410929, LOC116410947, LOC116410949, LOC116410952, LOC116410955, LOC116411993, LOC116412413, mtmr8, mtor, mylk2, myo3b, nrp1, nrp2, pak5, pik3ca, pik3cg, pikfyve, prkar1b, prkdc,
rap1a, riok1, riok3, smg1, srgap3, taf1, tgfbr3, whr1, XB5900382

GO term: protein kinase activity
Catalysis of the phosphorylation of an amino acid residue in a protein, usually according to the reaction: a protein + ATP = a phosphoprotein + ADP.
Identifier: GO:0004672
Parent terms: is a kinase activity; is a phosphotransferase activity, alcohol group as acceptor; is a catalytic activity, acting on a protein
Child terms with annotated genes: protein serine/threonine kinase activity (685); protein serine/threonine/tyrosine kinase activity (19); protein tyrosine kinase activity (118); transmembrane receptor protein kinase activity (77); histone kinase activity (5); beta-adrenergic receptor kinase activity (1); cyclin-dependent protein kinase activity (23); protein serine kinase activity (26)
